Organism: Homo sapiens
Source: Orphanet rare diseases and associated genes

Associated genes (2):
- ADCY5 (adenylate cyclase 5): disease-causing germline mutation(s), PMID:26085604
- NKX2-1 (NK2 homeobox 1): disease-causing germline mutation(s), PMID:12891678 PMID:16220345 PMID:24555207

Disease: Benign hereditary chorea
A rare, genetic, movement disorder characterized by early-onset, very slowly progressive choreiform movements that may involve variable parts of the body, typically aggravated by stress or anxiety, in various members of a family. Additional variable manifestations include hypotonia, often resulting in psychomotor delay (including gait disturbances) and dysarthria, as well as myoclonus, dystonia, behavioral symptoms (ADHD, obsessive-compulsive disorder), learning difficulties (particularly in writing) and spasticity with hyperreflexia and/or flexor/extensor plantar reflexes.
Identifier: ORPHA:1429
Parent terms: is a Huntington disease-like syndrome; is a Neurodegenerative disease with chorea
